# phosphatidic acid binding

Organism: Saccharomyces cerevisiae S288C
Source: Gene Ontology annotations
Aspect: molecular function
Evidence codes: IDA direct assay; IEA electronic annotation

Binding to phosphatidic acid, any of a class of glycerol phosphate in which both the remaining hydroxyl groups of the glycerol moiety are esterified with fatty acids.

Genes annotated directly (14):
- CHM7 (phosphatidic acid-binding protein CHM7): enables, IDA (part of nuclear pore complex assembly; occurs in nuclear inner membrane) PMID:33464310
- EGD2 (Egd2p): enables, IDA PMID:16343487
- KCC4 (serine/threonine protein kinase): enables, IDA PMID:21145462
- KES1 (oxysterol-binding protein KES1): enables, IDA PMID:20729555
- MGM1 (dynamin-related GTPase MGM1): enables, IDA PMID:19236101
- OPI1 (transcriptional regulator OPI1): enables, IDA PMID:27480805
- OSH6 (oxysterol-binding protein OSH6): enables, IDA PMID:16156791
- PEX30 (peroxisome biogenesis protein): enables, IDA (part of phosphatidic acid metabolic process; occurs in organelle membrane contact site) PMID:40407417; IDA PMID:40407417
- PMP3 (Pmp3p): enables, IDA PMID:26303201
- SEC18 (AAA family ATPase SEC18): enables, IDA PMID:27364524
- SPO20 (Spo20p): enables, IDA PMID:14742704; IDA PMID:27480805
- SSO1 (syntaxin): enables, IDA PMID:19502581; IEA
- SSO2 (syntaxin): enables, IDA PMID:19502581; IEA
- VAM7 (Vam7p): enables, IDA PMID:27365394

Identifier: GO:0070300
Synonyms: phosphatidate binding
Parent terms: is a phospholipid binding; is a anion binding
